Organism: Homo sapiens
Source: Rat Genome Database disease ontology annotations
Evidence codes: IAGP association of genotype and phenotype

Genes annotated directly (1):
- UQCRQ (ubiquinol-cytochrome c reductase complex III subunit VII): IAGP from ClinVar; IAGP from OMIM; IAGP from ClinVar PMID:18439546; 2 more

Disease: mitochondrial complex III deficiency nuclear type 4
A mitochondrial complex III deficiency that has material basis in homozygous mutation in the UQCRQ gene on chromosome 5q31.
Identifier: DOID:0080113
Synonyms: MC3DN4; UQCRQ-RELATED CONDITION
Parent terms: is a mitochondrial complex III deficiency
